angiosarcoma
Mus musculus, Alliance of Genome Resources disease annotations

A vascular cancer that derives from the cells that line the walls of blood vessels or lymphatic vessels.

Identifier: DOID:0001816
Synonyms: angiosarcomas; hemangiosarcoma; hemangiosarcomas
Parent terms: is a sarcoma; is a vascular cancer
Child terms with annotated genes: breast angiosarcoma (3)
Evidence codes: IEA electronic annotation

Associated genes (5):
- Kcnn4 (potassium intermediate/small conductance calcium-activated channel, subfamily N, member 4): marker via orthology, IEA based on KCNN4 (Hsa) | implicated via orthology, IEA based on KCNN4 (Hsa)
- Myc (Myc proto-oncogene, bHLH transcription factor): implicated via orthology, IEA based on MYC (Hsa)
- Ptprb (protein tyrosine phosphatase receptor type B): implicated via orthology, IEA based on PTPRB (Hsa)
- Stat3 (signal transducer and activator of transcription 3): implicated via orthology, IEA based on STAT3 (Hsa)
- Trp53 (transformation related protein 53): implicated via orthology, IEA based on tp53 (Dre)

Further genes annotated to more specific terms (2):
- Kdr (kinase insert domain protein receptor)
- Pik3ca (phosphatidylinositol-4,5-bisphosphate 3-kinase catalytic subunit alpha)
